# PBMC-L3-CD8+ Effector Memory T 4

Organism: Homo sapiens
Source: Enrichr library Azimuth 2023
Set type: marker genes of a cell type
Resource: https://azimuth.hubmapconsortium.org/

Genes (9):
CD2, CD8A, CD8B, FGFBP2, GNLY, GZMB, ITGB1, KLRD1, THEMIS
